enteric muscle
Caenorhabditis elegans, WormBase anatomy annotations

Muscle cell of the alimentary canal, excluding the pharynx.

Identifier: WBbt:0008600
Parent terms: is a alimentary muscle
Child terms with annotated genes: anal depressor muscle (1043); intestinal muscle (930); anal sphincter muscle (560)
Further genes annotated only to more specific terms: 1604

Genes expressed here (2):
- lin-23 (F-box domain-containing protein;F-box/WD repeat-containing protein lin-23): WBPaper00006497
- rib-1 (Exostosin-1 homolog): WBPaper00050624
